Organism: Rattus norvegicus
Source: Rat Genome Database disease ontology annotations
Evidence codes: ISO sequence orthology

Genes annotated directly (2):
- Trnt1 (tRNA nucleotidyl transferase 1): ISO from ClinVar PMID:25193871
- Kcnt2 (potassium sodium-activated channel subfamily T member 2): ISO from OMIM; ISO from ClinVar PMID:24166878

Disease: developmental and epileptic encephalopathy 57
A developmental and epileptic encephalopathy characterized by onset in the first days or months of life of refractory multifocal seizures, global developmental delay with hypotonia, variably impaired intellectual development, and poor or absent language that has material basis in heterozygous mutation in the KCNT2 gene on chromosome 1q31.
Identifier: DOID:0080284
Synonyms: DEE57; early infantile epileptic encephalopathy 57; EIEE57; KCNT2-RELATED DISORDER
Parent terms: is a early infantile epileptic encephalopathy; is a autosomal dominant disease; is a developmental and epileptic encephalopathy
